purpura
Homo sapiens, Harmonizome dataset HPO Gene-Disease Associations

Link: http://compbio.charite.de/hpoweb/showterm?id=HP:0000979
Set type: phenotype
Association: gene-phenotype associations by mapping disease genes to disease phenotypes
Measurement: association by data aggregation

Genes (17):
- GP1BB (glycoprotein Ib platelet subunit beta)
- TREX1 (three prime repair exonuclease 1)
- ACP5 (acid phosphatase 5, tartrate resistant)
- PROS1 (protein S)
- GBA1 (glucosylceramidase beta 1)
- ITGA2B (integrin subunit alpha 2b)
- WAS (WASP actin nucleation promoting factor)
- GP9 (glycoprotein IX platelet)
- AIP (AHR interacting HSP90 co-chaperone)
- HOXA11 (homeobox A11)
- CD81 (CD81 molecule)
- ADA2 (adenosine deaminase 2)
- PROC (protein C, inactivator of coagulation factors Va and VIIIa)
- C4A (complement C4A (Chido/Rodgers blood group))
- ITGB3 (integrin subunit beta 3)
- C2 (complement C2)
- GP1BA (glycoprotein Ib platelet subunit alpha)
